# spindle microtubule (GO:0005876)

Organism: Saccharomyces cerevisiae
Source: YeastEnrichr library GO Cellular Component 2018
Set type: genes annotated to a Gene Ontology cellular component

Genes (15):
- BIK1 (Bik1p)
- CDC10 (septin CDC10)
- CDC11 (septin CDC11)
- CIN8 (kinesin motor protein CIN8)
- DAD1 (Dad1p)
- FIN1 (Fin1p)
- IPL1 (aurora kinase)
- KIP1 (Kip1p)
- NUF2 (kinetochore-associated Ndc80 complex subunit NUF2)
- SLI15 (Sli15p)
- SPR28 (septin SPR28)
- STU2 (Stu2p)
- TUB1 (alpha-tubulin TUB1)
- TUB2 (beta-tubulin)
- TUB3 (alpha-tubulin TUB3)
